Organism: Saccharomyces cerevisiae S288C
Source: Saccharomyces Genome Database phenotype annotations

Genes whose perturbation gives this phenotype (1):
- TOS3 (serine/threonine protein kinase TOS3): null, classical genetics, similar results observed when 2% raffinose used as carbon source PMID:15879520

Phenotype: growth in exponential phase: normal (glucose)
Parent terms: is a growth in exponential phase: normal
